heme transmembrane transporter activity
Caenorhabditis elegans, Gene Ontology annotations

Enables the transfer of heme from one side of a membrane to the other.

Identifier: GO:0015232
Synonyms: haem transporter activity
Parent terms: is a transmembrane transporter activity
Child terms with annotated genes: ABC-type heme transporter activity (1)
Aspect: molecular function
Evidence codes: IBA biological aspect of ancestor; IDA direct assay; IEA electronic annotation; IMP mutant phenotype

Genes annotated directly (6):
- C09D4.1 (putative MFS-type transporter C09D4.1): enables, IBA
- hrg-1 (Heme transporter hrg-1): enables, IDA PMID:18418376; IEA; IBA
- hrg-3 (Heme Responsive Gene): enables, IMP PMID:21620137
- hrg-4 (Heme transporter hrg-4): enables, IDA PMID:18418376; IEA; IBA
- hrg-5 (Heme transporter hrg-5): enables, IEA; IBA
- hrg-6 (Heme transporter hrg-6): enables, IEA; IBA

Further genes annotated to more specific terms (1):
hmt-1
